Organism: Rattus norvegicus
Source: TISSUES (Jensen lab), knowledge channel; confidence from 1 to 5
Aspect: BrendaTissueOBO

Genes annotated directly (2):
- Cd59b (CD59b molecule): confidence 4, UniProtKB-RC
- Dpp3 (dipeptidylpeptidase 3): confidence 4, UniProtKB-RC

Further genes annotated to more specific terms (1):
Lgals5

Term: erythrocyte
Any of the hemoglobin-containing cells that carry oxygen to the tissues and are responsible for the red color of vertebrate blood.
Identifier: BTO:0000424
Parent terms: is a hematopoietic cell
Child terms with annotated genes: reticulocyte (1)
